Organism: Saccharomyces cerevisiae S288C
Source: Gene Ontology annotations
Aspect: biological process
Evidence codes: IBA biological aspect of ancestor; IEA electronic annotation; IMP mutant phenotype

Genes annotated directly (4):
- DIS3 (exosome catalytic subunit DIS3): involved in, IMP PMID:10508172; IBA; IEA
- MTR4 (ATP-dependent RNA helicase MTR4): involved in, IMP PMID:10508172; IMP PMID:9463390
- RRP42 (exosome non-catalytic core subunit RRP42): involved in, IMP PMID:10508172; IBA
- SKI6 (exosome non-catalytic core subunit SKI6): involved in, IMP PMID:10508172; IBA

Genes annotated directly: involved in, IBA (5):
- MTR3 (exosome non-catalytic core subunit MTR3)
- RRP43 (exosome non-catalytic core subunit RRP43)
- RRP45 (exosome non-catalytic core subunit RRP45)
- RRP46 (exosome non-catalytic core subunit RRP46)
- XRN1 (chromatin-binding exonuclease XRN1)

Further genes annotated to more specific terms (19):
FAP1 UFD1 RPS3 SKI7 CDC48 RPT2 RSP5 MMS1 SMU2 DOM34 HEL2 RPT6 MAG2 HBS1 CRT10 NPL4 ASC1 FPR1 RTT101

GO term: rRNA catabolic process
The chemical reactions and pathways resulting in the breakdown of rRNA, ribosomal RNA, a structural constituent of ribosomes.
Identifier: GO:0016075
Synonyms: rRNA breakdown; rRNA catabolism; rRNA degradation
Parent terms: is a RNA catabolic process; is a rRNA metabolic process
Child terms with annotated genes: nonfunctional rRNA decay (21)
